Set: GOBP_POSITIVE_REGULATION_OF_AMINO_ACID_TRANSPORT
Species: Homo sapiens
Database: MSigDB 2026.2.Hs, GO biological process
Description: positive regulation of amino acid transport
Exact source: GO:0051957

Members (19):
SYT4, SLC38A3, CLTRN, ITGB1, SLC17A8, SLC12A2, SLC7A5, DTNBP1, GABBR1, ACE2, ABAT, ARL6IP1, ADORA2A, AVPR1A, RAB3GAP1, KMO, AVP, STXBP1, NTSR1
